# PMC5468379 F1

Organism: Homo sapiens
Source: Enrichr library PFOCR Pathways 2023
Set type: genes read from a pathway figure of a published paper
Resource: https://pfocr.wikipathways.org/

Genes (13):
IFNAR1, IFNAR2, IRF3, IRF9, MAVS, STAT1, STAT2, TANK, TBK1, TLR3, TLR7, TLR8, TYK2

Study: PMC5468379
